response to cytokine (GO:0034097)
Homo sapiens, miEAA, GO Annotations indirect mature

microRNAs (864):
hsa-miR-363-5p, hsa-miR-6731-5p, hsa-miR-5197-3p, hsa-miR-495-3p, hsa-miR-4766-3p, hsa-miR-6741-3p, hsa-miR-1228-3p, hsa-miR-1913, hsa-miR-3150a-3p, hsa-miR-6754-5p, hsa-miR-9-3p, hsa-miR-3928-3p, hsa-miR-6857-5p, hsa-miR-6749-3p, hsa-miR-653-3p, hsa-miR-95-5p, hsa-miR-4720-5p, hsa-miR-377-3p, hsa-miR-7977, hsa-miR-503-5p, hsa-miR-4438, hsa-miR-4795-3p, hsa-miR-6130, hsa-miR-1292-5p, hsa-miR-6722-3p,
hsa-miR-590-3p, hsa-miR-548x-3p, hsa-miR-5591-5p, hsa-miR-146b-3p, hsa-miR-3064-3p, hsa-miR-212-3p, hsa-miR-6835-5p, hsa-miR-548bb-5p, hsa-miR-4709-3p, hsa-miR-548x-5p, hsa-miR-4753-3p, hsa-miR-6821-3p, hsa-miR-373-5p, hsa-miR-605-5p, hsa-miR-4693-5p, hsa-miR-4289, hsa-miR-4685-5p, hsa-miR-8054, hsa-miR-181c-5p, hsa-let-7c-3p, hsa-miR-3686, hsa-miR-548k, hsa-miR-658, hsa-miR-4790-3p, hsa-miR-488-5p,
hsa-miR-6871-3p, hsa-miR-548b-5p, hsa-miR-1277-3p, hsa-miR-3689d, hsa-miR-32-5p, hsa-miR-6873-5p, hsa-miR-4429, hsa-miR-1287-3p, hsa-miR-4482-5p, hsa-miR-4779, hsa-miR-18a-3p, hsa-miR-3929, hsa-miR-4436b-3p, hsa-miR-4524b-5p, hsa-miR-3671, hsa-miR-627-3p, hsa-miR-3130-3p, hsa-miR-138-5p, hsa-miR-519a-3p, hsa-miR-6764-5p, hsa-miR-6757-3p, hsa-miR-483-3p, hsa-miR-382-3p, hsa-miR-1184, hsa-miR-4284,
hsa-miR-6822-5p, hsa-miR-324-3p, hsa-miR-7150, hsa-miR-1233-5p, hsa-miR-6820-3p, hsa-miR-4652-3p, hsa-miR-661, hsa-miR-6756-5p, hsa-miR-17-3p, hsa-miR-181b-3p, hsa-miR-3658, hsa-miR-450b-5p, hsa-miR-6511b-3p, hsa-miR-6727-3p, hsa-miR-651-3p, hsa-let-7a-5p, hsa-miR-3941, hsa-miR-485-5p, hsa-miR-6829-3p, hsa-miR-4500, hsa-miR-6825-5p, hsa-miR-3919, hsa-miR-6783-5p, hsa-miR-892a, hsa-miR-4784,
hsa-miR-548h-5p, hsa-miR-6733-5p, hsa-miR-103a-2-5p, hsa-miR-7153-3p, hsa-miR-193a-3p, hsa-miR-520f-3p, hsa-miR-940, hsa-miR-8065, hsa-miR-1295b-5p, hsa-miR-6832-3p, hsa-miR-4711-3p, hsa-miR-17-5p, hsa-miR-4711-5p, hsa-miR-548w, hsa-miR-1468-3p, hsa-miR-650, hsa-miR-892b, hsa-miR-4733-5p, hsa-miR-876-3p, hsa-miR-4799-3p, hsa-miR-548ak, hsa-miR-155-5p, hsa-miR-337-3p, hsa-miR-132-3p, hsa-miR-3688-5p,
hsa-miR-145-5p, hsa-miR-503-3p, hsa-miR-6770-3p, hsa-miR-4793-5p, hsa-miR-100-3p, hsa-miR-205-3p, hsa-miR-4678, hsa-miR-4492, hsa-miR-1972, hsa-miR-599, hsa-miR-4420, hsa-miR-4785, hsa-miR-4330, hsa-let-7g-5p, hsa-miR-6787-3p, hsa-miR-5193, hsa-miR-3650, hsa-miR-507, hsa-miR-502-5p, hsa-miR-4519, hsa-miR-363-3p, hsa-miR-6504-3p, hsa-miR-7851-3p, hsa-miR-2110, hsa-miR-665,
hsa-miR-25-5p, hsa-miR-181b-5p, hsa-miR-593-3p, hsa-miR-545-5p, hsa-miR-4301, hsa-miR-4728-5p, hsa-miR-8082, hsa-miR-4302, hsa-miR-24-3p, hsa-miR-26b-5p, hsa-miR-7158-3p, hsa-miR-510-5p, hsa-miR-1292-3p, hsa-miR-1289, hsa-miR-320c, hsa-miR-1224-3p, hsa-miR-5697, hsa-miR-29b-1-5p, hsa-miR-1208, hsa-miR-3605-5p, hsa-miR-548n, hsa-miR-1256, hsa-miR-548aj-3p, hsa-miR-221-5p, hsa-miR-331-3p,
hsa-miR-2467-3p, hsa-miR-450a-5p, hsa-miR-6817-3p, hsa-miR-148b-5p, hsa-miR-219a-1-3p, hsa-miR-3162-3p, hsa-miR-6820-5p, hsa-miR-1225-5p, hsa-miR-200c-3p, hsa-miR-5787, hsa-miR-4257, hsa-miR-4430, hsa-miR-1284, hsa-miR-6090, hsa-miR-6790-3p, hsa-miR-6867-5p, hsa-miR-134-5p, hsa-miR-4540, hsa-miR-3173-5p, hsa-miR-29c-3p, hsa-miR-4635, hsa-miR-519d-3p, hsa-miR-877-5p, hsa-miR-3614-3p, hsa-miR-302b-5p,
hsa-miR-4725-5p, hsa-miR-377-5p, hsa-miR-4776-5p, hsa-miR-136-5p, hsa-miR-497-5p, hsa-miR-4496, hsa-miR-4723-5p, hsa-miR-601, hsa-miR-29b-3p, hsa-miR-7154-3p, hsa-miR-7854-3p, hsa-miR-7151-3p, hsa-miR-6128, hsa-miR-30a-5p, hsa-miR-6879-3p, hsa-miR-501-5p, hsa-miR-653-5p, hsa-miR-6083, hsa-miR-616-5p, hsa-miR-1264, hsa-miR-339-3p, hsa-miR-6794-3p, hsa-miR-6858-5p, hsa-miR-148a-3p, hsa-miR-375-3p,
hsa-miR-510-3p, hsa-miR-548am-5p, hsa-miR-504-5p, hsa-miR-5009-3p, hsa-miR-3160-5p, hsa-miR-621, hsa-miR-29a-5p, hsa-miR-2116-3p, hsa-miR-3065-5p, hsa-miR-4272, hsa-miR-4685-3p, hsa-miR-190a-3p, hsa-miR-34b-3p, hsa-miR-4436a, hsa-miR-6827-5p, hsa-miR-139-5p, hsa-miR-4804-3p, hsa-miR-561-3p, hsa-miR-15a-5p, hsa-miR-222-3p, hsa-miR-6830-3p, hsa-miR-8059, hsa-miR-587, hsa-miR-548ay-5p, hsa-miR-6880-5p,
hsa-miR-548j-3p, hsa-miR-516b-5p, hsa-miR-150-5p, hsa-miR-552-5p, hsa-miR-6834-5p, hsa-miR-576-3p, hsa-miR-6842-5p, hsa-miR-5588-5p, hsa-miR-4537, hsa-miR-1229-5p, hsa-miR-548j-5p, hsa-miR-3689b-3p, hsa-miR-874-3p, hsa-miR-361-3p, hsa-miR-4252, hsa-miR-181d-5p, hsa-miR-7702, hsa-miR-4474-5p, hsa-miR-3156-3p, hsa-miR-5001-5p, hsa-miR-4510, hsa-miR-500a-5p, hsa-miR-1827, hsa-miR-4638-5p, hsa-miR-214-3p,
hsa-miR-3179, hsa-miR-532-3p, hsa-miR-1273h-5p, hsa-miR-371a-5p, hsa-miR-362-3p, hsa-miR-4286, hsa-miR-6129, hsa-miR-3664-3p, hsa-miR-6878-5p, hsa-miR-216a-3p, hsa-miR-875-3p, hsa-miR-133a-3p, hsa-miR-28-5p, hsa-miR-301a-3p, hsa-miR-4720-3p, hsa-miR-4789-5p, hsa-miR-6781-3p, hsa-miR-6884-5p, hsa-miR-491-5p, hsa-miR-6803-5p, hsa-miR-1-3p, hsa-miR-302b-3p, hsa-miR-6133, hsa-miR-338-5p, hsa-miR-6732-5p,
hsa-miR-196b-5p, hsa-miR-4773, hsa-miR-30e-5p, hsa-miR-342-3p, hsa-miR-380-5p, hsa-miR-6757-5p, hsa-miR-6893-5p, hsa-miR-6077, hsa-miR-34c-5p, hsa-miR-4738-3p, hsa-miR-1183, hsa-miR-4647, hsa-miR-8485, hsa-miR-2355-5p, hsa-miR-6752-5p, hsa-miR-3130-5p, hsa-miR-6750-5p, hsa-miR-3161, hsa-miR-4328, hsa-miR-3978, hsa-miR-7852-3p, hsa-miR-203b-3p, hsa-miR-4691-3p, hsa-miR-4288, hsa-miR-1251-5p,
hsa-miR-6773-3p, hsa-miR-215-3p, hsa-miR-520d-5p, hsa-miR-6837-5p, hsa-miR-548ae-3p, hsa-miR-6859-5p, hsa-miR-6875-5p, hsa-miR-3189-3p, hsa-miR-4760-3p, hsa-miR-4300, hsa-miR-490-3p, hsa-miR-4501, hsa-miR-198, hsa-miR-548aj-5p, hsa-miR-181a-5p, hsa-miR-548f-5p, hsa-miR-300, hsa-miR-1277-5p, hsa-miR-302c-3p, hsa-let-7g-3p, hsa-miR-6778-3p, hsa-miR-320a-3p, hsa-miR-1909-3p, hsa-miR-381-3p, hsa-miR-4304,
hsa-miR-548c-3p, hsa-miR-6509-5p, hsa-miR-450a-2-3p, hsa-miR-34a-3p, hsa-miR-298, hsa-miR-6127, hsa-miR-4729, hsa-miR-4270, hsa-miR-4651, hsa-miR-6512-3p, hsa-miR-4768-3p, hsa-miR-499a-3p, hsa-miR-8064, hsa-miR-4503, hsa-miR-767-5p, hsa-miR-6792-5p, hsa-miR-3154, hsa-miR-16-2-3p, hsa-miR-3185, hsa-miR-124-3p, hsa-miR-2052, hsa-miR-93-5p, hsa-miR-3137, hsa-miR-3664-5p, hsa-miR-4650-5p,
hsa-miR-4639-3p, hsa-miR-4293, hsa-miR-5588-3p, hsa-miR-152-5p, hsa-miR-202-3p, hsa-miR-1260a, hsa-miR-6809-3p, hsa-miR-4316, hsa-miR-6868-5p, hsa-miR-6793-3p, hsa-miR-509-3-5p, hsa-miR-6771-3p, hsa-miR-4451, hsa-miR-548aq-3p, hsa-miR-25-3p, hsa-miR-4458, hsa-miR-424-5p, hsa-miR-515-5p, hsa-miR-182-5p, hsa-miR-27b-3p, hsa-miR-4529-5p, hsa-miR-548ap-5p, hsa-miR-34c-3p, hsa-miR-6866-5p, hsa-miR-190b-5p,
hsa-miR-4768-5p, hsa-miR-4739, hsa-miR-192-5p, hsa-miR-1273c, hsa-miR-126-5p, hsa-miR-4662b, hsa-miR-6804-3p, hsa-miR-3128, hsa-miR-6747-3p, hsa-miR-4676-5p, hsa-miR-6751-5p, hsa-miR-570-3p, hsa-miR-3120-3p, hsa-miR-6838-5p, hsa-miR-4471, hsa-miR-206, hsa-miR-1253, hsa-miR-3680-3p, hsa-miR-1912-3p, hsa-miR-211-3p, hsa-miR-596, hsa-miR-4326, hsa-miR-7159-3p, hsa-miR-4763-3p, hsa-miR-6782-5p,
hsa-miR-548ad-5p, hsa-miR-6791-3p, hsa-miR-16-1-3p, hsa-miR-371b-5p, hsa-miR-3177-5p, hsa-miR-3908, hsa-miR-5000-5p, hsa-miR-372-5p, hsa-miR-656-3p, hsa-miR-6720-5p, hsa-miR-448, hsa-miR-559, hsa-miR-6758-5p, hsa-miR-4308, hsa-miR-6763-5p, hsa-miR-1469, hsa-miR-1299, hsa-miR-6858-3p, hsa-miR-3690, hsa-miR-133b, hsa-miR-6883-3p, hsa-miR-8067, hsa-miR-7515, hsa-miR-23b-3p, hsa-miR-615-3p,
hsa-miR-4640-3p, hsa-miR-4742-3p, hsa-miR-3150a-5p, hsa-let-7d-5p, hsa-miR-504-3p, hsa-miR-205-5p, hsa-miR-3125, hsa-miR-6838-3p, hsa-miR-630, hsa-miR-141-3p, hsa-miR-30b-3p, hsa-miR-1321, hsa-miR-340-5p, hsa-miR-202-5p, hsa-miR-519d-5p, hsa-miR-6871-5p, hsa-miR-920, hsa-miR-18b-5p, hsa-miR-4313, hsa-miR-8080, hsa-miR-548i, hsa-miR-215-5p, hsa-miR-135a-3p, hsa-miR-3184-3p, hsa-miR-4481,
hsa-miR-520a-5p, hsa-miR-548l, hsa-miR-4749-3p, hsa-miR-513a-5p, hsa-let-7b-5p, hsa-miR-4418, hsa-miR-6810-5p, hsa-miR-3612, hsa-miR-6862-3p, hsa-miR-6780b-5p, hsa-miR-4524a-5p, hsa-miR-331-5p, hsa-miR-6836-3p, hsa-miR-6788-5p, hsa-miR-4452, hsa-miR-5688, hsa-miR-4271, hsa-miR-98-5p, hsa-miR-6890-3p, hsa-miR-5582-3p, hsa-miR-4261, hsa-miR-548as-5p, hsa-miR-144-3p, hsa-let-7a-2-3p, hsa-miR-5002-5p,
hsa-miR-6086, hsa-miR-6778-5p, hsa-miR-6735-5p, hsa-miR-4745-5p, hsa-miR-451b, hsa-miR-548ar-5p, hsa-miR-7156-3p, hsa-miR-30c-1-3p, hsa-miR-4443, hsa-miR-136-3p, hsa-miR-3135b, hsa-miR-548au-5p, hsa-miR-3688-3p, hsa-miR-4473, hsa-miR-6780a-5p, hsa-miR-449a, hsa-miR-1296-5p, hsa-miR-204-5p, hsa-miR-30d-5p, hsa-miR-6895-3p, hsa-miR-3150b-5p, hsa-miR-6842-3p, hsa-miR-6784-3p, hsa-miR-4710, hsa-miR-6785-5p,
hsa-miR-221-3p, hsa-miR-153-3p, hsa-miR-548ab, hsa-miR-7-1-3p, hsa-miR-10a-5p, hsa-miR-494-3p, hsa-miR-6887-3p, hsa-miR-423-3p, hsa-miR-548y, hsa-miR-5000-3p, hsa-miR-1304-3p, hsa-miR-548ae-5p, hsa-miR-4775, hsa-miR-31-5p, hsa-miR-197-5p, hsa-miR-34b-5p, hsa-miR-21-5p, hsa-miR-5011-5p, hsa-miR-302f, hsa-miR-15a-3p, hsa-miR-4667-3p, hsa-miR-3163, hsa-miR-3681-3p, hsa-miR-103a-3p, hsa-miR-1252-3p,
hsa-miR-6081, hsa-miR-26a-1-3p, hsa-miR-3165, hsa-miR-4534, hsa-miR-3196, hsa-miR-7111-5p, hsa-miR-548o-5p, hsa-miR-4292, hsa-miR-5003-3p, hsa-miR-4514, hsa-miR-6802-3p, hsa-miR-6074, hsa-miR-3924, hsa-miR-455-3p, hsa-miR-1261, hsa-miR-557, hsa-miR-4287, hsa-miR-1207-5p, hsa-miR-128-3p, hsa-miR-550b-2-5p, hsa-miR-199a-5p, hsa-miR-224-5p, hsa-miR-4709-5p, hsa-miR-19a-3p, hsa-miR-219b-3p,
hsa-miR-3139, hsa-miR-190a-5p, hsa-miR-194-5p, hsa-miR-548am-3p, hsa-miR-885-3p, hsa-miR-7152-3p, hsa-miR-1273h-3p, hsa-miR-5694, hsa-miR-4650-3p, hsa-miR-7847-3p, hsa-miR-203a-3p, hsa-miR-548az-5p, hsa-miR-8060, hsa-miR-6866-3p, hsa-miR-3121-5p, hsa-miR-1915-3p, hsa-miR-3164, hsa-miR-6799-5p, hsa-miR-380-3p, hsa-miR-3611, hsa-miR-152-3p, hsa-miR-548a-5p, hsa-miR-525-5p, hsa-miR-6755-5p, hsa-miR-223-3p,
hsa-miR-193b-3p, hsa-miR-326, hsa-miR-200b-3p, hsa-miR-151a-3p, hsa-miR-6766-5p, hsa-miR-6760-3p, hsa-miR-135a-5p, hsa-miR-335-5p, hsa-miR-4764-5p, hsa-miR-511-5p, hsa-miR-4426, hsa-miR-519e-5p, hsa-miR-4692, hsa-miR-6856-5p, hsa-miR-4268, hsa-miR-1915-5p, hsa-miR-518a-5p, hsa-miR-4778-5p, hsa-miR-423-5p, hsa-miR-3916, hsa-miR-20b-3p, hsa-miR-3692-3p, hsa-miR-8071, hsa-miR-3153, hsa-miR-6126,
hsa-miR-526b-5p, hsa-miR-548c-5p, hsa-miR-1229-3p, hsa-miR-371b-3p, hsa-miR-4684-3p, hsa-miR-1307-3p, hsa-miR-92a-3p, hsa-miR-591, hsa-miR-6797-5p, hsa-miR-3622b-5p, hsa-miR-96-5p, hsa-miR-6841-3p, hsa-miR-4433a-5p, hsa-miR-3118, hsa-miR-4661-5p, hsa-miR-129-1-3p, hsa-miR-218-5p, hsa-miR-1976, hsa-miR-451a, hsa-miR-5706, hsa-miR-126-3p, hsa-miR-511-3p, hsa-miR-15b-5p, hsa-miR-3132, hsa-miR-3619-3p,
hsa-miR-4524a-3p, hsa-miR-19b-3p, hsa-miR-3680-5p, hsa-let-7c-5p, hsa-miR-676-3p, hsa-miR-6073, hsa-miR-6516-5p, hsa-miR-7976, hsa-miR-4716-5p, hsa-miR-5698, hsa-miR-324-5p, hsa-miR-1260b, hsa-miR-20b-5p, hsa-miR-188-3p, hsa-miR-6808-5p, hsa-miR-107, hsa-miR-4746-3p, hsa-miR-365a-3p, hsa-miR-519c-3p, hsa-miR-106a-5p, hsa-miR-4703-5p, hsa-miR-632, hsa-miR-7160-5p, hsa-miR-146b-5p, hsa-miR-24-2-5p,
hsa-miR-30c-2-3p, hsa-miR-1227-3p, hsa-miR-548at-5p, hsa-miR-4725-3p, hsa-miR-1250-3p, hsa-miR-449b-3p, hsa-miR-5682, hsa-miR-548aq-5p, hsa-miR-18a-5p, hsa-miR-493-3p, hsa-miR-4743-3p, hsa-miR-23a-3p, hsa-miR-5684, hsa-miR-1537-3p, hsa-miR-367-3p, hsa-miR-200a-3p, hsa-miR-4726-3p, hsa-miR-4797-5p, hsa-miR-365b-3p, hsa-miR-483-5p, hsa-miR-1294, hsa-miR-6807-5p, hsa-miR-3134, hsa-miR-1470, hsa-miR-378a-3p,
hsa-miR-106b-5p, hsa-miR-6770-5p, hsa-miR-3160-3p, hsa-miR-1265, hsa-miR-7-5p, hsa-miR-376c-3p, hsa-miR-4478, hsa-miR-320b, hsa-miR-29a-3p, hsa-miR-6721-5p, hsa-miR-101-3p, hsa-miR-3679-3p, hsa-miR-4524b-3p, hsa-miR-92b-3p, hsa-miR-509-5p, hsa-miR-20a-5p, hsa-miR-6508-5p, hsa-miR-3150b-3p, hsa-miR-508-3p, hsa-miR-455-5p, hsa-miR-3689c, hsa-miR-548t-5p, hsa-miR-122-5p, hsa-miR-4782-5p, hsa-miR-223-5p,
hsa-miR-33b-5p, hsa-miR-329-5p, hsa-miR-34a-5p, hsa-miR-512-5p, hsa-miR-149-3p, hsa-miR-4736, hsa-miR-527, hsa-let-7f-5p, hsa-miR-4789-3p, hsa-miR-660-3p, hsa-miR-6894-5p, hsa-miR-761, hsa-miR-4467, hsa-miR-4716-3p, hsa-miR-320d, hsa-miR-335-3p, hsa-miR-143-3p, hsa-miR-744-5p, hsa-miR-582-5p, hsa-miR-575, hsa-miR-3138, hsa-miR-548g-5p, hsa-miR-2682-3p, hsa-miR-19a-5p, hsa-miR-548p,
hsa-miR-3126-5p, hsa-miR-3074-5p, hsa-miR-6745, hsa-miR-6849-3p, hsa-miR-5197-5p, hsa-miR-4804-5p, hsa-miR-7110-3p, hsa-miR-548ah-3p, hsa-miR-188-5p, hsa-miR-548aw, hsa-miR-3977, hsa-miR-548ay-3p, hsa-miR-500b-3p, hsa-miR-5680, hsa-miR-548av-5p, hsa-miR-4632-5p, hsa-miR-6791-5p, hsa-miR-195-3p, hsa-miR-4433a-3p, hsa-miR-211-5p, hsa-miR-3927-5p, hsa-miR-3121-3p, hsa-miR-3192-5p, hsa-miR-6833-3p, hsa-miR-5584-5p,
hsa-miR-548at-3p, hsa-miR-6511a-3p, hsa-miR-619-5p, hsa-miR-30c-5p, hsa-miR-382-5p, hsa-miR-524-5p, hsa-miR-4468, hsa-miR-140-5p, hsa-miR-3175, hsa-miR-613, hsa-miR-6794-5p, hsa-miR-1257, hsa-miR-1303, hsa-miR-4695-3p, hsa-miR-373-3p, hsa-miR-4505, hsa-miR-642b-5p, hsa-miR-6499-3p, hsa-miR-6739-5p, hsa-miR-129-2-3p, hsa-miR-3065-3p, hsa-miR-27a-3p, hsa-miR-512-3p, hsa-miR-603, hsa-miR-4689,
hsa-let-7e-5p, hsa-miR-142-3p, hsa-miR-6753-5p, hsa-miR-6507-3p, hsa-miR-7843-5p, hsa-miR-762, hsa-miR-4441, hsa-miR-6864-5p, hsa-miR-4446-5p, hsa-miR-2355-3p, hsa-miR-3942-5p, hsa-miR-30b-5p, hsa-miR-3943, hsa-miR-708-5p, hsa-miR-5695, hsa-miR-7110-5p, hsa-miR-6873-3p, hsa-miR-125a-5p, hsa-miR-26a-5p, hsa-miR-146a-5p, hsa-miR-3915, hsa-miR-1231, hsa-miR-548d-5p, hsa-miR-9-5p, hsa-miR-4713-5p,
hsa-miR-1293, hsa-miR-7-2-3p, hsa-miR-125b-5p, hsa-miR-4756-5p, hsa-miR-922, hsa-miR-3940-3p, hsa-miR-3127-5p, hsa-miR-26b-3p, hsa-miR-1236-3p, hsa-miR-608, hsa-miR-184, hsa-miR-6799-3p, hsa-let-7i-5p, hsa-miR-429, hsa-miR-195-5p, hsa-miR-6883-5p, hsa-miR-5589-3p, hsa-miR-484, hsa-miR-4722-3p, hsa-miR-6840-3p, hsa-miR-3678-3p, hsa-miR-16-5p, hsa-miR-3689a-3p, hsa-miR-2054, hsa-miR-8085,
hsa-miR-181b-2-3p, hsa-miR-6726-5p, hsa-miR-4498, hsa-miR-3652, hsa-miR-7106-5p, hsa-miR-4802-3p, hsa-miR-1249-5p, hsa-miR-646, hsa-miR-329-3p, hsa-miR-6779-5p, hsa-miR-6879-5p, hsa-miR-6870-5p, hsa-miR-186-5p, hsa-miR-5586-3p
